Organism: Xenopus tropicalis
Source: Gene Ontology annotations
Aspect: molecular function
Evidence codes: IBA biological aspect of ancestor; IEA electronic annotation

Genes annotated directly (1):
- far1 (fatty acyl-CoA reductase 1): enables, IEA; IBA

GO term: alcohol-forming very long-chain fatty acyl-CoA reductase (NADP+) activity
Catalysis of the reaction: a very long-chain fatty acyl-CoA + 2 NADPH + 2 H+ = a very long-chain primary fatty alcohol + 2 NADP+ + CoA.
Identifier: GO:0080019
Synonyms: fatty acyl CoA reductase (alcohol-forming) activity; fatty acyl-CoA reductase (alcohol-forming) activity
Parent terms: is a oxidoreductase activity, acting on the aldehyde or oxo group of donors, NAD or NADP as acceptor
